Organism: Mus musculus
Source: Alliance of Genome Resources curated wild-type expression
Aspect: anatomical structure

Genes expressed here (10):
- Phox2b (paired-like homeobox 2b): (TS27, immunohistochemistry) PMID:9374403
- Reg3b (regenerating islet-derived 3 beta): (TS27, RNA in situ) PMID:21681751
- Phox2a (paired-like homeobox 2a): (TS27, immunohistochemistry) PMID:9374403; (TS28, immunohistochemistry) PMID:8922421
- Pou4f1 (POU domain, class 4, transcription factor 1): (TS27, immunohistochemistry) PMID:8645597; (TS27, immunohistochemistry) PMID:11160433
- Met (met proto-oncogene, receptor tyrosine kinase): (TS27, RNA in situ) PMID:23548689
- Adam11 (a disintegrin and metallopeptidase domain 11): (TS28, RNA in situ) PMID:12088751
- Lifr (LIF receptor alpha): (TS27, knock-in reporter) PMID:7501019
- Chat (choline O-acetyltransferase): (TS28, RNA in situ) PMID:8922421
- Prss12 (serine protease 12 neurotrypsin (motopsin)): (TS28, RNA in situ) PMID:10095086
- Sv2a (synaptic vesicle glycoprotein 2a): (TS27, immunohistochemistry) PMID:23937191; (TS28, immunohistochemistry) PMID:23937191

Structure: nucleus ambiguus
Identifier: EMAPA:35596
Parent terms: is a brainstem nucleus; part of medulla oblongata
